# acetyl-CoA decarbonylase/synthase-carbon monoxide dehydrogenase complex

Organism: Homo sapiens
Source: Enrichr library Jensen COMPARTMENTS
Set type: proteins located in a subcellular compartment
Resource: http://compartments.jensenlab.org/

Genes (9):
ACSS2, CDH2, F2, KDR, MB, RTCA, SLC38A5, SPINK5, TRIM31
